obsolete GABA metabolic process
Xenopus laevis, Gene Ontology annotations

OBSOLETE. The chemical reactions and pathways involving gamma-aminobutyric acid (GABA, 4-aminobutyrate), an amino acid which acts as a neurotransmitter in some organisms.

Identifier: GO:0009448
Synonyms: 4-aminobutanoate metabolic process; 4-aminobutanoate metabolism; 4-aminobutyrate metabolic process; 4-aminobutyrate metabolism; GABA metabolism; gamma-aminobutyric acid metabolic process
Aspect: biological process
Evidence codes: IEA electronic annotation

Genes annotated directly (2):
- abat.L (4-aminobutyrate aminotransferase L homeolog): acts upstream of or within, IEA
- abat.S (4-aminobutyrate aminotransferase S homeolog): acts upstream of or within, IEA
